Organism: Gallus gallus
Source: Gene Ontology annotations
Aspect: biological process
Evidence codes: IBA biological aspect of ancestor; IEA electronic annotation; ISS sequence or structural similarity

Genes annotated directly (7):
- DPH6 (diphthamine biosynthesis 6): involved in, IBA
- DPH7 (diphthamide biosynthesis 7): involved in, IBA; IEA
- DPH5 (diphthamide biosynthesis 5): involved in, IEA
- DNAJC24 (DnaJ heat shock protein family (Hsp40) member C24): involved in, IEA
- DPH2 (DPH2 homolog): involved in, IEA; IBA; ISS
- DPH3P1 (diphthamide biosynthesis 3 pseudogene 1): involved in, IEA
- DPH1 (diphthamide biosynthesis 1): involved in, IEA; IBA; ISS

GO term: protein histidyl modification to diphthamide
The modification of peptidyl-histidine to 2'-(3-carboxamido-3-(trimethylammonio)propyl)-L-histidine, known as diphthamide, found in translation elongation factor EF-2. The process occurs in eukaryotes and archaea but not eubacteria.
Identifier: GO:0017183
Synonyms: peptidyl-diphthamide anabolism from peptidyl-histidine; peptidyl-diphthamide biosynthetic process from peptidyl-histidine; peptidyl-diphthamide formation from peptidyl-histidine; peptidyl-diphthamide synthesis from peptidyl-histidine
Parent terms: is a protein modification process
